mammalian oogenesis stage
Mus musculus, miEAA, miRPathDB GO Biological process mature

microRNAs (1):
mmu-miR-133b-3p
